Gene list: vinculin
Organism: Homo sapiens
Source: Harmonizome dataset GeneRIF Biological Term Annotations
Set type: biological term
Association: gene-biological term associations from literature-supported statements describing functions of genes
Measurement: association by literature curation

Genes (28):
- ZYX (zyxin)
- RHOA (ras homolog family member A)
- PIP5K1C (phosphatidylinositol-4-phosphate 5-kinase type 1 gamma)
- MYOC (myocilin)
- PXN (paxillin)
- MAPK1 (mitogen-activated protein kinase 1)
- RAB5A (RAB5A, member RAS oncogene family)
- SYNM (synemin)
- CTNNA1 (catenin alpha 1)
- TNS1 (tensin 1)
- CTNNB1 (catenin beta 1)
- SORBS1 (sorbin and SH3 domain containing 1)
- ITGB3 (integrin subunit beta 3)
- RAVER1 (ribonucleoprotein, PTB binding 1)
- TLN1 (talin 1)
- TLN2 (talin 2)
- NOX4 (NADPH oxidase 4)
- NME2 (NME/NM23 nucleoside diphosphate kinase 2)
- SGK1 (serum/glucocorticoid regulated kinase 1)
- ACTB (actin beta)
- VCL (vinculin)
- NEBL (nebulette)
- MMP14 (matrix metallopeptidase 14)
- WASF2 (WASP family member 2)
- ACTN1 (actinin alpha 1)
- AR (androgen receptor)
- CDH1 (cadherin 1)
- CLDN4 (claudin 4)
